Gene set: positive regulation of epidermal growth factor-activated receptor activity
Species: Homo sapiens
Database: Harmonizome dataset GO Biological Process Annotations
Description: Any process that activates or increases the frequency, rate or extent of EGF-activated receptor activity. (Gene Ontology, GO_0045741)
Link: http://amigo.geneontology.org/amigo/term/GO:0045741
Set type: biological process
Association: gene-biological process associations from curated gene annotations
Measurement: association by literature curation

Genes (11):
- TGFA (transforming growth factor alpha)
- ADAM17 (ADAM metallopeptidase domain 17)
- FBXW7 (F-box and WD repeat domain containing 7)
- EREG (epiregulin)
- ADORA1 (adenosine A1 receptor)
- EPGN (epithelial mitogen)
- NEURL1 (neuralized E3 ubiquitin protein ligase 1)
- EGF (epidermal growth factor)
- ADRA2A (adrenoceptor alpha 2A)
- ADRA2B (adrenoceptor alpha 2B)
- ADRA2C (adrenoceptor alpha 2C)
